Organism: Mus musculus
Source: Enrichr library Allen Brain Atlas 10x scRNA 2021
Set type: marker genes of a cell type
Resource: https://portal.brain-map.org/

Up-regulated or higher (14):
- Akap7 (A kinase anchor protein 7)
- Ccser1 (coiled-coil serine rich 1)
- Daam1 (dishevelled associated activator of morphogenesis 1)
- Frmpd3 (FERM and PDZ domain containing 3)
- Gm20642 (predicted gene 20642)
- Hs3st5 (heparan sulfate (glucosamine) 3-O-sulfotransferase 5)
- Ostm1 (osteopetrosis associated transmembrane protein 1)
- Prkar2b (protein kinase, cAMP dependent regulatory, type II beta)
- Sgk1 (serum/glucocorticoid regulated kinase 1)
- Socs5 (suppressor of cytokine signaling 5)
- Tmem196 (transmembrane protein 196)
- Tshz1 (teashirt zinc finger family member 1)
- Ttc28 (tetratricopeptide repeat domain 28)
- Use1 (unconventional SNARE in the ER 1 homolog (S. cerevisiae))

Down-regulated or lower (104):
Abr, Agtpbp1, Arpc5l, Asxl2, Atp2b1, Atp2b2, Atp6v0b, Atp8a1, Atrnl1, B230209E15Rik, Camk2b, Cdip1, Cdr1os, Chchd10, Chn1, Cnih2, Csmd2, Cttnbp2, Desi2, Dgki, Dlg4, Dlgap2, Dtd1, Eno2, Etl4,
Exoc4, Faim2, Fbxw7, Fmn2, Fut9, Gabra1, Cycs, Gm10684, Grin2a, Hecw1, Hivep2, Hmgn3, Homer1, Hsph1, Hycc2, Il1rapl1, Ina, Manbal, Map1a, Map2k4, Mbnl2, Mmd, Mpped1, Ncdn, Nlk,
Olfm1, Osbpl1a, Osbpl6, Otud7a, Pacsin1, Pcdh15, Pde10a, Pde4dip, Pi4ka, Pak1, Ppp2r2c, Prickle2, Prkcb, Ptprn, Rap1gds1, Rasgef1a, Rgs7, Rock2, Ryr2, Samd12, Scamp1, Scn1b, Scn2b, Scn8a, Selenok,
Sh3gl2, Shank1, Sirpa, Slc24a2, Slc4a10, Slc6a17, Smim13, Spag5, Spred2, Sptbn1, Stxbp5l, Sult4a1, Svop, Sybu, Syn1, Syt4, Tenm4, Tjp1, Tmem132b, Tnik, Trio, Tsc22d1, Tspyl1, Tuba4a, Ube2e2,
Ubl3, Unc79, Unc80, Vsnl1

Gene set: Mouse 55 Vip
